# abdominal obesity-metabolic syndrome 1

Organism: Rattus norvegicus
Source: Rat Genome Database disease ontology annotations
Evidence codes: IDA direct assay; IEP expression pattern; ISO sequence orthology; ISS sequence or structural similarity

An abdominal obesity-metabolic syndrome characterized by insulin resistance and hyperinsulinemia, dyslipidemia, essential hypertension, abdominal obesity, glucose intolerance or noninsulin-dependent diabetes mellitus and an increased risk of cardiovascular events.

Genes annotated directly (10):
- Atp2a2 (ATPase sarcoplasmic/endoplasmic reticulum Ca2+ transporting 2): IDA PMID:23997093
- Bax (BCL2 associated X, apoptosis regulator): treatment, IEP PMID:27131981
- Bcl2 (BCL2, apoptosis regulator): treatment, IEP PMID:27131981
- Fadd (Fas associated via death domain): treatment, IEP PMID:27131981
- Fas (Fas cell surface death receptor): IEP PMID:30172001
- Lep (leptin): ISS from MouseDO
- Lpl (lipoprotein lipase): treatment, IDA PMID:26996629
- Mttp (microsomal triglyceride transfer protein): ISO from ClinVar PMID:25741868
- Tlr2 (toll-like receptor 2): susceptibility, ISO PMID:19841034
- Tp53inp1 (tumor protein p53 inducible nuclear protein 1): ISS from MouseDO

Identifier: DOID:14221
Synonyms: AOMS1; dysmetabolic syndrome X; metabolic syndrome X
Parent terms: is a abdominal obesity-metabolic syndrome
